Organism: Homo sapiens
Source: Harmonizome dataset Rummagene Transcription Factor Associations 2026
Set type: transcription factor
Association: gene-transcription factor associations from automated text-mining of biomedical literature
Measurement: association by text-mining

Genes (30):
- AAK1 (AP2 associated kinase 1)
- AMIGO2 (adhesion molecule with Ig like domain 2)
- ANXA3 (annexin A3)
- ARHGEF5 (Rho guanine nucleotide exchange factor 5)
- CPA4 (carboxypeptidase A4)
- CSNK1E (casein kinase 1 epsilon)
- FAM241A (family with sequence similarity 241 member A)
- KRT34 (keratin 34)
- LGALS9 (galectin 9)
- MAP4K3 (mitogen-activated protein kinase kinase kinase kinase 3)
- MOSPD2 (motile sperm domain containing 2)
- NOSTRIN (nitric oxide synthase trafficking)
- NUDT4 (nudix hydrolase 4)
- PEDS1 (plasmanylethanolamine desaturase 1)
- RNF19A (ring finger protein 19A, RBR E3 ubiquitin protein ligase)
- SAMD4B (sterile alpha motif domain containing 4B)
- SERPINB7 (serpin family B member 7)
- SIRT6 (sirtuin 6)
- SLC25A24 (solute carrier family 25 member 24)
- SMIM31 (small integral membrane protein 31)
- SULT1C2 (sulfotransferase family 1C member 2)
- SYTL2 (synaptotagmin like 2)
- TFAP2C (transcription factor AP-2 gamma)
- TM2D1 (TM2 domain containing 1)
- TM4SF20 (transmembrane 4 L six family member 20)
- TMSB4X (thymosin beta 4 X-linked)
- ULK1 (unc-51 like autophagy activating kinase 1)
- URGCP (upregulator of cell proliferation)
- USP25 (ubiquitin specific peptidase 25)
- ZHX2 (zinc fingers and homeoboxes 2)

Gene list: PMC7616986-EMS181817-supplement-Supplemenatry_tables.pdf-48-MBD2_MBD2
Study: PMC7616986
